# antennal intermediate sensillum ai2

Organism: Drosophila melanogaster
Source: FlyBase phenotype annotations (phenotypic class, or the anatomical structure affected)

Olfactory intermediate sensillum of antennal segment 3 that is innervated by olfactory receptor neuron Or83c and olfactory receptor neuron Or23a (Grabe et al., 2016). There are more of these sensilla in males than females (Grabe et al, 2016).

Genes whose perturbation gives this phenotype (4):
- Snmp1 (Sensory neuron membrane protein 1): Snmp1<Z0429> PMID:31492805; Snmp1<Z0429> PMID:24623773
- Orco (Odorant receptor co-receptor): Orco<2> PMID:24623773
- rn (rotund): rn<tod> PMID:24268416; rn<tot> PMID:24268416
- Or83c (Odorant receptor 83c): Or83c<MB11142> PMID:24623773; Or83c<MB11142> PMID:31492805

Identifier: FBbt:00067032
Synonyms: antennal intermediate sensillum I2; antennal trichoid sensillum at2; I-2 sensillum
Parent terms: is a intermediate sensillum of antennal segment 3
